Organism: Homo sapiens
Source: Harmonizome dataset COMPARTMENTS Text-mining Protein Localization Evidence Scores
Set type: cellular component
Association: protein-cellular component associations from automated text-mining of biomedical literature
Measurement: association by text-mining

Genes (8):
- EIF3G (eukaryotic translation initiation factor 3 subunit G)
- EIF6 (eukaryotic translation initiation factor 6)
- EIF4B (eukaryotic translation initiation factor 4B)
- RPS6 (ribosomal protein S6)
- EIF4E (eukaryotic translation initiation factor 4E)
- EIF2S1 (eukaryotic translation initiation factor 2 subunit alpha)
- HSPA8 (heat shock protein family A (Hsp70) member 8)
- MGAM (maltase-glucoamylase)

Gene list: polysomal ribosome
A ribosome bound to mRNA that forms part of a polysome. (Gene Ontology, GO_0042788)
